Organism: Homo sapiens
Source: miEAA, miRTarBase mature

microRNAs (14):
- hsa-miR-193b-3p
- hsa-miR-210-3p
- hsa-miR-338-5p
- hsa-miR-3613-3p
- hsa-miR-3919
- hsa-miR-495-3p
- hsa-miR-5688
- hsa-miR-5692a
- hsa-miR-615-3p
- hsa-miR-6504-3p
- hsa-miR-7-1-3p
- hsa-miR-7-2-3p
- hsa-miR-92a-3p
- hsa-miR-93-3p

microRNA set: PFDN2
